# cholestenol delta-isomerase activity

Organism: Sus scrofa
Source: Gene Ontology annotations
Aspect: molecular function
Evidence codes: IEA electronic annotation

Catalysis of the reaction: 5-alpha-cholest-7-en-3-beta-ol = 5-alpha-cholest-8-en-3-beta-ol.

Genes annotated directly (2):
- EBP (EBP cholestenol delta-isomerase): enables, IEA
- EBPL (EBP like): enables, IEA

Identifier: GO:0047750
Synonyms: cholestenol D-isomerase activity
Parent terms: is a intramolecular oxidoreductase activity, transposing C=C bonds
